Organism: Homo sapiens
Source: Human Reference Atlas ASCT+B tables
Organ: allen brain
References: Siletti, Kimberly et al. 2022. "Transcriptomic diversity of cell types across the adult human brain." bioRxiv. https://doi.org/10.1101/2022.10.12.511898; https://doi.org/10.1101/2022.10.12.511898

Gene markers (3):
RELN, EOMES, HPSE2

Cell type: Amex_408, allen brain
Located in: gray matter of forebrain
